Set: Fetal Development-L2-Cerebrum-Astrocytes
Species: Homo sapiens
Database: Enrichr library Azimuth 2023
Set type: marker genes of a cell type
Resource: https://azimuth.hubmapconsortium.org/

Genes (9):
CADM2 CTNNA2 GPC5 LRP1B LSAMP NRXN1 PTN PTPRZ1 TANC2
